Organism: Homo sapiens
Source: DisGeNET, all sources
Class: Neoplastic Process

Score below 0.1, mostly text-mined (26):
- IL2 (interleukin 2)
- KIT (KIT proto-oncogene, receptor tyrosine kinase)
- IL4 (interleukin 4)
- DBA2 (Diamond-Blackfan anemia 2)
- CASP9 (caspase 9)
- CSF2 (colony stimulating factor 2)
- CTLA4 (cytotoxic T-lymphocyte associated protein 4)
- HDC (histidine decarboxylase)
- ICAM1 (intercellular adhesion molecule 1)
- IL6ST (interleukin 6 cytokine family signal transducer)
- IL13 (interleukin 13)
- KITLG (KIT ligand)
- MMP9 (matrix metallopeptidase 9)
- NGF (nerve growth factor)
- NGFR (nerve growth factor receptor)
- GNE (glucosamine (UDP-N-acetyl)-2-epimerase/N-acetylmannosamine kinase)
- SERPINB6 (serpin family B member 6)
- TLR3 (toll like receptor 3)
- TP53 (tumor protein p53)
- SLC5A6 (solute carrier family 5 member 6)
- IL27RA (interleukin 27 receptor subunit alpha)
- HS2ST1 (heparan sulfate 2-O-sulfotransferase 1)
- LRPPRC (leucine rich pentatricopeptide repeat containing)
- PLA2G2E (phospholipase A2 group IIE)
- LMLN (leishmanolysin like peptidase)
- LINC01194 (long independently transcribed non-coding RNA 1194)

Disease: Mastocytoma
UMLS: C0024897
